adult doublesex pMN3 (male) neuron
Drosophila melanogaster, Alliance of Genome Resources curated wild-type expression

Doublesex-expressing neuron of the adult male found in the posterior medial protocerebrum. There is one of these cells per hemisphere, with its cell body ventral to the pC1 cluster (Kimura et al., 2015).

Identifier: FBbt:00048406
Synonyms: doublesex-expressing posterior Medial Neuron 3; dsx-expressing posterior Medial Neuron 3; dsx-pMN3
Parent terms: is a male-specific neuron; is a adult brain doublesex neuron

Genes expressed here (1):
- dsx (doublesex): (adult stage, in situ reporter) PMID:20454565; (adult stage, in situ reporter) PMID:24991959
